Organism: Homo sapiens
Source: miEAA, NPInter precursor

microRNAs (4):
hsa-mir-98, hsa-mir-101-1, hsa-mir-6807, hsa-mir-137

microRNA set: SNHG6
